osmosensory signaling pathway
Xenopus tropicalis, Gene Ontology annotations

The series of molecular signals initiated in response to osmotic change.

Identifier: GO:0007231
Synonyms: osmolarity sensing; osmolarity sensing signaling pathway; osmolarity sensing signalling pathway; osmosensory signal transduction; osmosensory signalling pathway; signal transduction during osmotic stress
Parent terms: is a intracellular signal transduction; is a cellular response to osmotic stress
Aspect: biological process
Evidence codes: IBA biological aspect of ancestor

Genes annotated directly: involved in, IBA (6):
LOC100494817 trpv4l trpv4l.3 trpv4l.2 trpv3 trpv4
